# positive regulation of antibacterial peptide production (GO:0002803)

Organism: Homo sapiens
Source: miEAA, GO Annotations indirect mature

microRNAs (1):
- hsa-miR-335-5p
